Organism: Mus musculus
Source: MSigDB 2026.2.Mm, GO biological process

Members (10):
- Rbbp4 (retinoblastoma binding protein 4, chromatin remodeling factor)
- Chaf1a (chromatin assembly factor 1, subunit A)
- Hat1 (histone aminotransferase 1)
- Asf1a (anti-silencing function 1A histone chaperone)
- Chaf1b (chromatin assembly factor 1, subunit B)
- H3f4 (H3.4 histone, cluster member)
- Nasp (nuclear autoantigenic sperm protein (histone-binding))
- Asf1b (anti-silencing function 1B histone chaperone)
- Ubn1 (ubinuclein 1)
- Cabin1 (calcineurin binding protein 1)

Gene list: GOBP_DNA_REPLICATION_DEPENDENT_CHROMATIN_ASSEMBLY
DNA replication-dependent chromatin assembly
Exact source: GO:0006335
